mitochondrial respiratory chain complex III (GO:0005750)
Homo sapiens, miEAA, GO Annotations indirect mature

microRNAs (236):
hsa-let-7a-5p, hsa-let-7b-5p, hsa-let-7c-5p, hsa-let-7e-5p, hsa-miR-1-3p, hsa-miR-100-5p, hsa-miR-106b-3p, hsa-miR-106b-5p, hsa-miR-10a-3p, hsa-miR-1184, hsa-miR-1200, hsa-miR-1244, hsa-miR-1245b-3p, hsa-miR-1247-3p, hsa-miR-1250-3p, hsa-miR-1272, hsa-miR-1273h-5p, hsa-miR-1285-3p, hsa-miR-1288-5p, hsa-miR-1296-5p, hsa-miR-1297, hsa-miR-1301-3p, hsa-miR-130a-3p, hsa-miR-130a-5p, hsa-miR-130b-3p,
hsa-miR-130b-5p, hsa-miR-140-5p, hsa-miR-141-3p, hsa-miR-146b-5p, hsa-miR-148a-3p, hsa-miR-149-3p, hsa-miR-149-5p, hsa-miR-151a-5p, hsa-miR-153-5p, hsa-miR-155-5p, hsa-miR-15a-3p, hsa-miR-16-1-3p, hsa-miR-16-5p, hsa-miR-17-5p, hsa-miR-182-5p, hsa-miR-183-5p, hsa-miR-186-5p, hsa-miR-18a-3p, hsa-miR-1910-3p, hsa-miR-192-5p, hsa-miR-193b-3p, hsa-miR-196a-3p, hsa-miR-196a-5p, hsa-miR-197-3p, hsa-miR-1976,
hsa-miR-200a-3p, hsa-miR-205-3p, hsa-miR-20a-5p, hsa-miR-21-5p, hsa-miR-221-3p, hsa-miR-23a-3p, hsa-miR-23b-3p, hsa-miR-23c, hsa-miR-2467-3p, hsa-miR-25-3p, hsa-miR-26a-5p, hsa-miR-26b-5p, hsa-miR-298, hsa-miR-29a-3p, hsa-miR-301a-3p, hsa-miR-301b-3p, hsa-miR-30b-3p, hsa-miR-30c-1-3p, hsa-miR-30c-2-3p, hsa-miR-30c-5p, hsa-miR-3122, hsa-miR-3124-3p, hsa-miR-3145-5p, hsa-miR-3187-3p, hsa-miR-3187-5p,
hsa-miR-3192-3p, hsa-miR-3197, hsa-miR-32-5p, hsa-miR-320a-3p, hsa-miR-320b, hsa-miR-335-3p, hsa-miR-339-5p, hsa-miR-33a-3p, hsa-miR-342-5p, hsa-miR-345-3p, hsa-miR-361-5p, hsa-miR-3622a-3p, hsa-miR-3622b-3p, hsa-miR-363-3p, hsa-miR-3663-5p, hsa-miR-3666, hsa-miR-3667-5p, hsa-miR-367-3p, hsa-miR-3672, hsa-miR-3678-3p, hsa-miR-3689a-3p, hsa-miR-3689b-3p, hsa-miR-3689c, hsa-miR-371a-5p, hsa-miR-371b-5p,
hsa-miR-372-5p, hsa-miR-373-5p, hsa-miR-378a-5p, hsa-miR-3913-5p, hsa-miR-3929, hsa-miR-409-3p, hsa-miR-411-5p, hsa-miR-421, hsa-miR-423-3p, hsa-miR-423-5p, hsa-miR-4279, hsa-miR-4295, hsa-miR-4325, hsa-miR-4329, hsa-miR-4418, hsa-miR-4424, hsa-miR-4435, hsa-miR-4463, hsa-miR-4465, hsa-miR-4473, hsa-miR-4478, hsa-miR-4493, hsa-miR-4502, hsa-miR-450a-1-3p, hsa-miR-450b-5p,
hsa-miR-454-3p, hsa-miR-455-3p, hsa-miR-4641, hsa-miR-4649-3p, hsa-miR-4651, hsa-miR-4659a-3p, hsa-miR-4659b-3p, hsa-miR-4664-5p, hsa-miR-4671-3p, hsa-miR-4701-5p, hsa-miR-4716-5p, hsa-miR-4717-5p, hsa-miR-4722-3p, hsa-miR-4728-5p, hsa-miR-4753-3p, hsa-miR-4755-3p, hsa-miR-4760-3p, hsa-miR-4762-3p, hsa-miR-4778-5p, hsa-miR-4781-3p, hsa-miR-4793-3p, hsa-miR-484, hsa-miR-485-5p, hsa-miR-499a-3p, hsa-miR-499b-3p,
hsa-miR-505-3p, hsa-miR-509-3-5p, hsa-miR-509-5p, hsa-miR-5189-5p, hsa-miR-518a-5p, hsa-miR-5195-5p, hsa-miR-527, hsa-miR-544b, hsa-miR-548ao-3p, hsa-miR-548aw, hsa-miR-548s, hsa-miR-550a-5p, hsa-miR-5571-5p, hsa-miR-5579-3p, hsa-miR-569, hsa-miR-5694, hsa-miR-5696, hsa-miR-5697, hsa-miR-5704, hsa-miR-579-3p, hsa-miR-588, hsa-miR-590-5p, hsa-miR-605-3p, hsa-miR-608, hsa-miR-6081,
hsa-miR-612, hsa-miR-6126, hsa-miR-6131, hsa-miR-615-3p, hsa-miR-616-5p, hsa-miR-627-3p, hsa-miR-6511a-5p, hsa-miR-6513-5p, hsa-miR-652-3p, hsa-miR-661, hsa-miR-664a-3p, hsa-miR-664b-3p, hsa-miR-665, hsa-miR-6722-5p, hsa-miR-6727-3p, hsa-miR-6732-3p, hsa-miR-6737-5p, hsa-miR-6747-3p, hsa-miR-6747-5p, hsa-miR-6765-3p, hsa-miR-6765-5p, hsa-miR-6778-3p, hsa-miR-6779-5p, hsa-miR-6780a-5p, hsa-miR-6785-5p,
hsa-miR-6788-5p, hsa-miR-6799-5p, hsa-miR-6809-3p, hsa-miR-6812-5p, hsa-miR-6819-5p, hsa-miR-6843-3p, hsa-miR-6846-3p, hsa-miR-6848-3p, hsa-miR-6860, hsa-miR-6864-3p, hsa-miR-6874-5p, hsa-miR-6883-5p, hsa-miR-6884-5p, hsa-miR-708-5p, hsa-miR-7106-5p, hsa-miR-7155-5p, hsa-miR-7156-3p, hsa-miR-7159-5p, hsa-miR-7160-5p, hsa-miR-7162-3p, hsa-miR-744-5p, hsa-miR-760, hsa-miR-766-3p, hsa-miR-7703, hsa-miR-7705,
hsa-miR-7977, hsa-miR-873-3p, hsa-miR-877-3p, hsa-miR-887-5p, hsa-miR-92a-3p, hsa-miR-92b-3p, hsa-miR-93-5p, hsa-miR-939-3p, hsa-miR-942-5p, hsa-miR-99a-5p, hsa-miR-99b-3p
